Organism: Mus musculus
Source: Enrichr library MGI Mammalian Phenotype Level 4 2024
Set type: genes associated with a phenotype
Resource: http://www.informatics.jax.org/

Genes (21):
Brip1, Fanca, Fancc, Fancg, Fanci, Hnrnpr, Hus1, Lig4, Mcm4, Mcph1, Atr, Mre11a, Myc, Parp1, Parp2, Pole4, Rnf8, Trp53bp1, Tyr, Usp1, Usp28

Set: Induced Chromosome Breakage MP:0004030
